Organism: Mus musculus
Source: miEAA, miRWalk GO mature

microRNAs (12):
- mmu-miR-758-3p
- mmu-miR-33-5p
- mmu-miR-301b-3p
- mmu-miR-17-5p
- mmu-miR-340-5p
- mmu-miR-425-5p
- mmu-miR-223-3p
- mmu-miR-9-5p
- mmu-let-7b-5p
- mmu-miR-24-3p
- mmu-miR-19b-3p
- mmu-miR-26a-5p

microRNA set: GO0033700 phospholipid efflux
